Organism: Bos taurus
Source: Gene Ontology annotations
Aspect: molecular function
Evidence codes: IEA electronic annotation

Genes annotated directly (1):
- NOCT (nocturnin): enables, IEA

GO term: NADPH phosphatase activity
Catalysis of the reaction: NADPH + H2O = NADH + hydrogenphosphate.
Identifier: GO:0102757
Parent terms: is a phosphatase activity
